fibrillar collagen trimer
Sus scrofa, Gene Ontology annotations

Any triple helical collagen trimer that forms fibrils.

Identifier: GO:0005583
Parent terms: is a collagen trimer; is a extracellular protein-containing complex; part of fibrillar collagen complex
Child terms with annotated genes: collagen type I trimer (2); collagen type V trimer (3); collagen type XI trimer (1)
Aspect: cellular component
Evidence codes: IEA electronic annotation

Genes annotated directly (2):
- COL27A1 (collagen type XXVII alpha 1 chain): part of, IEA
- LUM (lumican): part of, IEA

Further genes annotated to more specific terms (6):
EMID1, COL1A1, COL5A1, COL11A1, COL1A2, COL5A3
